Organism: Danio rerio
Source: Alliance of Genome Resources curated wild-type expression
Aspect: zebrafish anatomy

Genes expressed here (2):
- foxd3 (forkhead box D3): (Segmentation:5-9 somites, RNA in situ) PMID:42201244
- crestin (crestin): (Segmentation:5-9 somites, RNA in situ) PMID:42201244

Structure: premigratory cranial neural crest cell
Cell that is part of the premigratory cranial neural crest population. Will undergo epithelial to mesenchymal transition and delamination to become part of the migratory cranial neural crest.
Identifier: ZFA:0007090
Synonyms: premigratory cranial neural crest cells
Parent terms: is a premigratory neural crest cell; is a cranial neural crest cell; part of premigratory cranial neural crest
